excitatory synapse assembly
Gallus gallus, Gene Ontology annotations

The aggregation, arrangement and bonding together of a set of components to form an excitatory synapse.

Identifier: GO:1904861
Synonyms: excitatory synapse formation
Parent terms: is a synapse assembly
Child terms with annotated genes: postsynaptic density assembly (7)
Aspect: biological process
Evidence codes: IEA electronic annotation

Genes annotated directly (3):
- PLXNB2 (plexin B2): involved in, IEA
- SRGAP2 (SLIT-ROBO Rho GTPase activating protein 2): involved in, IEA
- GRID2 (glutamate ionotropic receptor delta type subunit 2): involved in, IEA

Further genes annotated to more specific terms (7):
- C1QL2 (complement component 1, q subcomponent-like 2)
- C1QL3 (complement C1q like 3)
- CSMD2 (CUB and Sushi multiple domains 2)
- NRXN1 (neurexin 1)
- NRXN3 (neurexin 3)
- RELN (reelin)
- ZDHHC12 (zinc finger DHHC-type containing 12)
